# SAE1

Organism: Homo sapiens
Source: miEAA, NPInter mature

microRNAs (44):
hsa-miR-489-3p, hsa-miR-1285-3p, hsa-miR-342-3p, hsa-miR-758-3p, hsa-miR-542-3p, hsa-miR-15b-3p, hsa-miR-15a-3p, hsa-miR-150-3p, hsa-miR-497-3p, hsa-miR-3181, hsa-miR-16-1-3p, hsa-miR-629-3p, hsa-miR-216a-3p, hsa-miR-1207-3p, hsa-miR-4308, hsa-miR-302d-3p, hsa-miR-19b-1-5p, hsa-miR-346, hsa-miR-642a-5p, hsa-miR-182-3p, hsa-miR-4265, hsa-miR-195-3p, hsa-miR-891b, hsa-miR-1284, hsa-miR-302c-3p,
hsa-miR-515-3p, hsa-miR-424-3p, hsa-miR-4254, hsa-miR-432-3p, hsa-miR-509-3p, hsa-miR-19a-3p, hsa-miR-411-3p, hsa-miR-502-3p, hsa-miR-19b-2-5p, hsa-miR-125b-2-3p, hsa-miR-324-3p, hsa-miR-615-3p, hsa-miR-483-3p, hsa-miR-151a-3p, hsa-miR-942-5p, hsa-miR-302b-3p, hsa-miR-1229-3p, hsa-miR-4279, hsa-miR-519e-3p
